Relations of Homo sapiens CLRN1 in MSigDB transcription factor motif sets, through Pathway Commons

CLRN1 has its expression controlled by ALX1; BACH1; BACH2; CEBPA; GFI1; HNF1A; JUN; LHX3; MEF2A; PCBP1; POU1F1; POU2F1; POU3F2; PRRX2; RORA; STAT5A; STAT6; TBP; TEAD1; TRAF4; VSX1.